# prenylation

Organism: Caenorhabditis elegans
Source: Gene Ontology annotations
Aspect: biological process
Evidence codes: IEA electronic annotation

The covalent attachment of a prenyl group to a molecule; geranyl, farnesyl, or geranylgeranyl groups may be added.

Genes annotated directly (2):
- fntb-1 (Protein farnesyltransferase subunit beta): involved in, IEA
- M57.2 (Geranylgeranyl transferase type-2 subunit alpha;Protein geranylgeranyltransferase type II): involved in, IEA

Further genes annotated to more specific terms (1):
ggtb-1

Identifier: GO:0097354
Parent terms: is a metabolic process
Child terms with annotated genes: protein prenylation (1)
